CCA tRNA nucleotidyltransferase activity
Macaca mulatta, Gene Ontology annotations

Catalysis of the reaction: a tRNA precursor + ATP + 2 CTP = a tRNA with a 3' CCA end + 3 diphosphate.

Identifier: GO:0004810
Parent terms: is a cytidylyltransferase activity; is a catalytic activity, acting on a tRNA
Aspect: molecular function
Evidence codes: IEA electronic annotation

Genes annotated directly (1):
- TRNT1 (tRNA nucleotidyl transferase 1): enables, IEA
